myosin II filament (GO:0097513)
Homo sapiens, miEAA, GO Annotations indirect mature

microRNAs (169):
hsa-let-7f-5p, hsa-miR-106a-5p, hsa-miR-106b-3p, hsa-miR-106b-5p, hsa-miR-1193, hsa-miR-1233-5p, hsa-miR-124-3p, hsa-miR-1249-5p, hsa-miR-1273h-5p, hsa-miR-1275, hsa-miR-1294, hsa-miR-1296-5p, hsa-miR-1305, hsa-miR-1321, hsa-miR-149-3p, hsa-miR-149-5p, hsa-miR-150-5p, hsa-miR-15b-3p, hsa-miR-17-5p, hsa-miR-1827, hsa-miR-185-5p, hsa-miR-186-3p, hsa-miR-193b-3p, hsa-miR-197-3p, hsa-miR-200a-3p,
hsa-miR-20a-5p, hsa-miR-20b-5p, hsa-miR-23a-3p, hsa-miR-24-3p, hsa-miR-2467-3p, hsa-miR-26a-5p, hsa-miR-302a-3p, hsa-miR-302b-3p, hsa-miR-302c-3p, hsa-miR-302d-3p, hsa-miR-302e, hsa-miR-30b-3p, hsa-miR-30c-1-3p, hsa-miR-30c-2-3p, hsa-miR-3122, hsa-miR-3127-5p, hsa-miR-3136-3p, hsa-miR-324-3p, hsa-miR-331-3p, hsa-miR-338-3p, hsa-miR-363-5p, hsa-miR-3650, hsa-miR-3689a-3p, hsa-miR-3689b-3p, hsa-miR-3689c,
hsa-miR-370-5p, hsa-miR-372-3p, hsa-miR-373-3p, hsa-miR-3913-5p, hsa-miR-3929, hsa-miR-412-3p, hsa-miR-4257, hsa-miR-4267, hsa-miR-4271, hsa-miR-4284, hsa-miR-4306, hsa-miR-4310, hsa-miR-4316, hsa-miR-4329, hsa-miR-4428, hsa-miR-4453, hsa-miR-4478, hsa-miR-4481, hsa-miR-4506, hsa-miR-450a-1-3p, hsa-miR-4510, hsa-miR-4524a-3p, hsa-miR-4525, hsa-miR-4533, hsa-miR-4538,
hsa-miR-4644, hsa-miR-4649-3p, hsa-miR-4651, hsa-miR-4665-5p, hsa-miR-4688, hsa-miR-4693-3p, hsa-miR-4722-5p, hsa-miR-4723-5p, hsa-miR-4725-3p, hsa-miR-4728-5p, hsa-miR-4731-5p, hsa-miR-4739, hsa-miR-4745-5p, hsa-miR-4747-5p, hsa-miR-4756-5p, hsa-miR-4768-3p, hsa-miR-484, hsa-miR-486-3p, hsa-miR-490-3p, hsa-miR-5000-5p, hsa-miR-5008-5p, hsa-miR-5010-5p, hsa-miR-505-3p, hsa-miR-512-3p, hsa-miR-518a-5p,
hsa-miR-5192, hsa-miR-5196-5p, hsa-miR-519d-3p, hsa-miR-520a-3p, hsa-miR-520b-3p, hsa-miR-520c-3p, hsa-miR-520d-3p, hsa-miR-520e-3p, hsa-miR-520g-3p, hsa-miR-520h, hsa-miR-526b-3p, hsa-miR-527, hsa-miR-548aw, hsa-miR-5589-5p, hsa-miR-5680, hsa-miR-5698, hsa-miR-608, hsa-miR-6127, hsa-miR-6129, hsa-miR-6130, hsa-miR-6133, hsa-miR-615-3p, hsa-miR-625-5p, hsa-miR-6507-5p, hsa-miR-6513-5p,
hsa-miR-665, hsa-miR-671-5p, hsa-miR-6716-5p, hsa-miR-6731-5p, hsa-miR-6743-5p, hsa-miR-6745, hsa-miR-6760-5p, hsa-miR-6778-5p, hsa-miR-6779-5p, hsa-miR-6780a-5p, hsa-miR-6780b-5p, hsa-miR-6782-5p, hsa-miR-6785-5p, hsa-miR-6788-5p, hsa-miR-6797-5p, hsa-miR-6798-5p, hsa-miR-6799-5p, hsa-miR-6808-5p, hsa-miR-6814-5p, hsa-miR-6818-5p, hsa-miR-6821-5p, hsa-miR-6867-5p, hsa-miR-6870-5p, hsa-miR-6871-5p, hsa-miR-6873-5p,
hsa-miR-6883-5p, hsa-miR-6893-5p, hsa-miR-7106-5p, hsa-miR-7111-5p, hsa-miR-7155-3p, hsa-miR-7157-5p, hsa-miR-7160-5p, hsa-miR-7977, hsa-miR-8070, hsa-miR-8071, hsa-miR-8085, hsa-miR-877-3p, hsa-miR-887-5p, hsa-miR-9-5p, hsa-miR-92a-3p, hsa-miR-92b-3p, hsa-miR-93-5p, hsa-miR-940, hsa-miR-9500
